GO0030316 osteoclast differentiation
Mus musculus, miEAA, miRWalk GO mature

microRNAs (19):
- mmu-miR-106b-5p
- mmu-miR-124-3p
- mmu-miR-298-5p
- mmu-miR-141-3p
- mmu-miR-125b-5p
- mmu-miR-15a-5p
- mmu-miR-324-3p
- mmu-mir-483
- mmu-miR-122-5p
- mmu-miR-200b-3p
- mmu-miR-17-5p
- mmu-miR-297a-5p
- mmu-miR-200a-3p
- mmu-miR-9-5p
- mmu-miR-146a-5p
- mmu-miR-20a-5p
- mmu-miR-155-5p
- mmu-miR-200c-3p
- mmu-miR-351-5p
